Organism: Dictyostelium discoideum
Source: Gene Ontology annotations
Aspect: cellular component
Evidence codes: IBA biological aspect of ancestor; IEA electronic annotation; ISS sequence or structural similarity

Genes annotated directly (4):
- smc3 (structural maintenance of chromosome protein): part of, ISS
- smc1 (structural maintenance of chromosome protein): part of, IEA; IBA
- DDB_G0276977 (hypothetical protein): part of, IEA; IBA
- DDB_G0283681 (STAG domain-containing protein): part of, IBA

GO term: cohesin complex
A protein complex that is required for sister chromatid cohesion in eukaryotes. The cohesin complex forms a molecular ring complex, and is composed of structural maintenance of chromosomes (SMC) and kleisin proteins. For example, in yeast, the complex is composed of the SMC proteins Smc1p and Smc3p, and the kleisin protein Scc1p. In vertebrates, the complex is composed of the SMC1 (SMC1A or SMC1B) and SMC3 heterodimer attached via their hinge domains to a kleisin (RAD21, REC8 or RAD21L) which links them, and one STAG protein (STAG1, STAG2 or STAG3).
Identifier: GO:0008278
Synonyms: SMC/kleisin ring complex
Parent terms: is a protein-containing complex; part of chromosome
Child terms with annotated genes: mitotic cohesin complex (1)
